Organism: Homo sapiens
Source: Probes & Drugs

Targets (22):
- GRIN2A (glutamate ionotropic receptor NMDA type subunit 2A): biochemical pActivity 4.82
- GPR35 (G protein-coupled receptor 35): agonist; biochemical pActivity 4.41; cellular pActivity 4.41
- HPGD (15-hydroxyprostaglandin dehydrogenase): biochemical pActivity 4.75
- ALDH1A1 (aldehyde dehydrogenase 1 family member A1): biochemical pActivity 4.4
- GLA (galactosidase alpha): biochemical pActivity 5.05
- KDM4E (lysine demethylase 4E): biochemical pActivity 4.55
- MAPK1 (mitogen-activated protein kinase 1): biochemical pActivity 4.5
- GRIN2B (glutamate ionotropic receptor NMDA type subunit 2B): biochemical pActivity 4.82
- HSD17B10 (hydroxysteroid 17-beta dehydrogenase 10): biochemical pActivity 4.5
- CYP1A2 (cytochrome P450 family 1 subfamily A member 2): biochemical pActivity 4.4
- AHR (aryl hydrocarbon receptor): biochemical pActivity 6.52
- GRIN2C (glutamate ionotropic receptor NMDA type subunit 2C): biochemical pActivity 4.82
- CHRM1 (cholinergic receptor muscarinic 1): biochemical pActivity 7.75
- GAA (alpha glucosidase): biochemical pActivity 6.6
- CHRNA7 (cholinergic receptor nicotinic alpha 7 subunit): biochemical pActivity 5.16
- GRIN2D (glutamate ionotropic receptor NMDA type subunit 2D): biochemical pActivity 4.82
- GRIN1 (glutamate ionotropic receptor NMDA type subunit 1): biochemical pActivity 4.82
- LEF: biochemical pActivity 4.9
- KMT2A (lysine methyltransferase 2A): biochemical pActivity 5.9
- GRIN3B (glutamate ionotropic receptor NMDA type subunit 3B): biochemical pActivity 4.82
- MEN1 (menin 1): biochemical pActivity 5.9
- GRIN3A (glutamate ionotropic receptor NMDA type subunit 3A): biochemical pActivity 4.82

Compound: kynurenic acid
